Disease: schizophrenia 6
Species: Homo sapiens
Database: Rat Genome Database disease ontology annotations
Description: A schizophrenia that has material basis in an autosomal dominant mutation of the SCZD6 gene on chromosome 8p21.
Identifier: DOID:0070082
Synonyms: NRG1-RELATED CONDITION; SCHIZOPHRENIA SUSCEPTIBILITY LOCUS, CHROMOSOME 8p-RELATED; SCZD6
Parent terms: is a autosomal dominant disease; is a schizophrenia
Evidence codes: IAGP association of genotype and phenotype

Genes annotated directly (1):
- NRG1 (neuregulin 1): IAGP from ClinVar; IAGP from ClinVar PMID:28492532 | susceptibility, IAGP PMID:15704228; IAGP PMID:16526041
